increased leukocyte cell number
Mus musculus, Mouse Genome Informatics, Mammalian Phenotype annotations of single-gene genotypes

greater than normal number of nucleated cells of the myeloid or lymphoid lineages, found in blood or other tissue

Identifier: MP:0000218
Synonyms: increased leucocyte cell number; increased leucocyte count; increased leukocyte count; increased WBC count; increased WBC number; increased white blood cell number
Parent terms: is a abnormal leukocyte cell number; is a increased hematopoietic cell number
Child terms with annotated genes: increased monocyte cell number (219); increased granulocyte number (589); increased lymphocyte cell number (793); increased macrophage cell number (158); increased plasmacytoid dendritic cell number (14)
Further genes annotated only to more specific terms: 1182

Genes whose perturbation gives this phenotype (326):
- Ltb: Ltb<tm1Kpf>/Ltb<tm1Kpf> PMID:12446781; Ltb/Tnf/Lta<tm1Dvk>/Ltb/Tnf/Lta<tm1Dvk> PMID:12446781
- Cd27: Cd27<tm1Jbo>/Cd27<tm1Jbo> PMID:15723067
- Nedd4: Nedd4<tm2b(EUCOMM)Hmgu>/Nedd4<+>
- Il6st: Il6st<tm1Wme>/Il6st<tm1Wme> PMID:9815272
- Bex6: Bex6<tm1.1(KOMP)Vlcg>/Bex6<tm1.1(KOMP)Vlcg>
- Ctsg: Ctsg<tm2.1(PML/RARA)Ley>/Ctsg<+> PMID:12750176
- Fas: Fas<tm1Osa>/Fas<tm1Osa> PMID:8700897
- Retreg2: Retreg2<em2(IMPC)Ccpcz>/Retreg2<em2(IMPC)Ccpcz>
- Ube2i: Ube2i<em1(IMPC)J>/Ube2i<+>
- Rreb1: Rreb1<tm1b(EUCOMM)Wtsi>/Rreb1<+>
- Diaph1: Diaph1<tm1Asal>/Diaph1<tm1Asal> PMID:17699759
- Pkhd1l1: Pkhd1l1<em1(IMPC)H>/Pkhd1l1<em1(IMPC)H>
- Cotl1: Cotl1<tm1b(EUCOMM)Hmgu>/Cotl1<tm1b(EUCOMM)Hmgu>
- Nlrp3: Nlrp3<tm1Wstr>/Nlrp3<+> PMID:19501001
- Dop1b: Dop1b<tm1a(EUCOMM)Wtsi>/Dop1b<tm1a(EUCOMM)Wtsi>
- Zmym2 (zinc finger, MYM-type 2): Zmym2<em1(IMPC)J>/Zmym2<+>
- Fhip2b: Fhip2b<em1Wwan>/Fhip2b<em1Wwan> PMID:31862898
- Stk38: Stk38<tm1b(KOMP)Wtsi>/Stk38<+>
- Pepd: Pepd<tm1a(KOMP)Wtsi>/Pepd<tm1a(KOMP)Wtsi>
- Setd3: Setd3<tm1.1(NCOM)Mfgc>/Setd3<tm1.1(NCOM)Mfgc>
- Becn1: Becn1<tm1b(KOMP)Wtsi>/Becn1<+>
- Bmal1: Bmal1<tm1Bra>/Bmal1<tm1Bra> PMID:21799179
- Icam1: Icam1<tm1Alb>/Icam1<tm1Alb> PMID:14634125; Icam1<tm1Bay>/Icam1<tm1Bay> PMID:8551244
- Gm7694: Gm7694<em1(IMPC)J>/Gm7694<em1(IMPC)J>
- Asxl1: Asxl1<tm1.1Mjxu>/Asxl1<+> PMID:24255920
- Rgsc14: Rgsc14/Rgsc14<+>
- Arhgef1: Arhgef1<tm1Djle>/Arhgef1<tm1Djle> PMID:16263795
- U2af2: U2af2<em1(IMPC)J>/U2af2<+>
- Selplg: Selplg<tm1Rpmc>/Selplg<tm1Rpmc> PMID:11927621
- Dennd5b: Dennd5b<em1(IMPC)Tcp>/Dennd5b<em1(IMPC)Tcp>
- Jakmip2: Jakmip2<em1(IMPC)J>/Jakmip2<em1(IMPC)J>
- Scarb2 (scavenger receptor class B, member 2): Scarb2<em2(IMPC)Tcp>/Scarb2<em2(IMPC)Tcp>
- Ceacam5: Ceacam5<em1(IMPC)Wtsi>/Ceacam5<em1(IMPC)Wtsi>
- Plcd1 (phospholipase C, delta 1): Plcd1<tm1Tta>/Plcd1<tm1Tta> PMID:22805570
- Jmjd4: Jmjd4<em1(IMPC)Wtsi>/Jmjd4<em1(IMPC)Wtsi>
- Bcl2l11: Bcl2l11<tm1.1Ast>/Bcl2l11<tm1.1Ast> PMID:10576740; Bcl2l11<tm1.1Ast>/Bcl2l11<tm1.1Ast> PMID:19651893; Bcl2l11<tm1.1Boui>/Bcl2l11<tm1.1Boui> PMID:19651893; 5 more
- Arid4a: Arid4a<tm1Alb>/Arid4a<tm1Alb> PMID:18728284
- Itgal: Itgal<tm1Bll>/Itgal<tm1Bll> PMID:10528208; Itgal<tm1Bll>/Itgal<tm1Bll> PMID:14634125
- Tars3: Tars3<em1(IMPC)J>/Tars3<em1(IMPC)J>
- Spg11: Spg11<em1(IMPC)J>/Spg11<em1(IMPC)J>
- Nek9: Nek9<tm1a(EUCOMM)Wtsi>/Nek9<+>
- Fasl: Fasl<gld>/Fasl<gld> PMID:6693832
- Atp8b1: Atp8b1<em1(IMPC)Tcp>/Atp8b1<em1(IMPC)Tcp>
- Tgfb1: Tgfb1<tm1Doe>/Tgfb1<tm1Doe> PMID:1436033
- Nucks1: Nucks1<tm1b(EUCOMM)Hmgu>/Nucks1<tm1b(EUCOMM)Hmgu>
- Fbf1 (Fas binding factor 1): Fbf1<tm1a(EUCOMM)Wtsi>/Fbf1<tm1a(EUCOMM)Wtsi>
- Cpe (carboxypeptidase E): Cpe<tm1b(EUCOMM)Hmgu>/Cpe<tm1b(EUCOMM)Hmgu>
- Zfp119a: Zfp119a<tm1b(EUCOMM)Hmgu>/Zfp119a<tm1b(EUCOMM)Hmgu>
- Lpin3: Lpin3<tm1b(KOMP)Wtsi>/Lpin3<tm1b(KOMP)Wtsi>
- Itgb5: Itgb5<tm1a(EUCOMM)Wtsi>/Itgb5<tm1a(EUCOMM)Wtsi>
- Lhcgr: Lhcgr<tm1(KOMP)Vlcg>/Lhcgr<tm1(KOMP)Vlcg>
- Sipa1 (signal-induced proliferation associated gene 1): Sipa1<tm1Nm>/Sipa1<tm1Nm> PMID:12892713; Sipa1<tm1Nm>/Sipa1<+> PMID:12892713
- Cdc42: Cdc42<tm1b(EUCOMM)Hmgu>/Cdc42<+>
- Grem2: Grem2<tm1Akh>/Grem2<tm1Akh> PMID:27283840
- Herc1: Herc1<em3(IMPC)Wtsi>/Herc1<em3(IMPC)Wtsi>
- Gcnt1: Gcnt1<tm1Jxm>/Gcnt1<tm1Jxm> PMID:9881978
- Insyn2b: Insyn2b<em1(IMPC)J>/Insyn2b<em1(IMPC)J>
- Lta: Lta<tm1Dch>/Lta<tm1Dch> PMID:12446781; Lta<tm1Tab>/Lta<tm1Tab> PMID:7636227; Lta/Tnf<tm1Jods>/Lta/Tnf<tm1Jods> PMID:9368616; 5 more
- Atp6v1c1: Atp6v1c1<tm1b(NCOM)Mfgc>/Atp6v1c1<+>
- H2-T24: H2-T24<em1(IMPC)Wtsi>/H2-T24<em1(IMPC)Wtsi>
- Tent5a: Tent5a<em1(IMPC)Ccpcz>/Tent5a<em1(IMPC)Ccpcz>
- Hlb18: Hlb18/?
- Camsap3 (calmodulin regulated spectrin-associated protein family, member 3): Camsap3<tm1a(EUCOMM)Wtsi>/Camsap3<tm1a(EUCOMM)Wtsi>
- Cdh10: Cdh10<tm2b(KOMP)Wtsi>/Cdh10<tm2b(KOMP)Wtsi>
- Atp13a3: Atp13a3<em1(IMPC)J>/Atp13a3<em1(IMPC)J>
- Cerk: Cerk<tm1Fbor>/Cerk<tm1Fbor> PMID:18292572
- Prkd1: Prkd1<em2(IMPC)Wtsi>/Prkd1<+>
- Tomm20: Tomm20<em1(IMPC)J>/Tomm20<+>
- Cyp19a1: Cyp19a1<tm1Esi>/Cyp19a1<tm1Esi> PMID:15314222
- Tet2: Tet2<Gt(AN0709)Wtsi>/Tet2<Gt(AN0709)Wtsi> PMID:21723201; Tet2<Gt(AN0709)Wtsi>/Tet2<+> PMID:21723201; Tet2<tm1.1Mjxu>/Tet2<tm1.1Mjxu> PMID:21803851; 1 more
- Kras: Kras<tm4.1Bbd>/Kras<tm4.1Bbd> PMID:25359213
- Phip: Phip<em1(IMPC)Wtsi>/Phip<+>
- Pik3c2a: Pik3c2a<Gt(OST288105)Lex>/Pik3c2a<Gt(OST288105)Lex> PMID:20974805
- Hbs1l (Hbs1-like (S. cerevisiae)): Hbs1l<tm1a(KOMP)Wtsi>/Hbs1l<tm1a(KOMP)Wtsi>
- Cep68: Cep68<em1(IMPC)J>/Cep68<em1(IMPC)J>
- Snx8: Snx8<tm2a(EUCOMM)Hmgu>/Snx8<tm2a(EUCOMM)Hmgu>
- Ptpn11 (protein tyrosine phosphatase, non-receptor type 11): Ptpn11<tm1Bgn>/Ptpn11<+> PMID:15273746
- Il10rb: Il10rb<tm1Agt>/Il10rb<tm1Agt> PMID:9463407
- Kmt2a: Kmt2a<tm1(AFF1)Ksy>/Kmt2a<+> PMID:16551973; Kmt2a<tm2(MLLT3)Thr>/Kmt2a<tm2(MLLT3)Thr> PMID:16551973
- Ewsr1: Ewsr1<tm1b(EUCOMM)Wtsi>/Ewsr1<+>
- Naa16: Naa16<em1(IMPC)J>/Naa16<em1(IMPC)J>
- Cxcr4: Cxcr4<em1(IMPC)Mbp>/Cxcr4<+>
- Baz2b: Baz2b<em1(IMPC)Wtsi>/Baz2b<em1(IMPC)Wtsi>
- Cry1: Cry1<em1(IMPC)H>/Cry1<em1(IMPC)H>
- Usp15 (ubiquitin specific peptidase 15): Usp15<tm1b(EUCOMM)Wtsi>/Usp15<tm1b(EUCOMM)Wtsi>
- Dtnbp1: Dtnbp1<tm1b(EUCOMM)Hmgu>/Dtnbp1<tm1b(EUCOMM)Hmgu>
- Zfp638: Zfp638<em1(IMPC)J>/Zfp638<+>
- Nsg1: Nsg1<tm1.1(KOMP)Vlcg>/Nsg1<tm1.1(KOMP)Vlcg>
- Mical3: Mical3<em1(IMPC)J>/Mical3<em1(IMPC)J>
- Ifnar1: Ifnar1<tm1Pjh>/Ifnar1<tm1Pjh> PMID:7479980
- Fbxl19: Fbxl19<tm1b(EUCOMM)Wtsi>/Fbxl19<+>
- Hba: Hba<b2(th)>/Hba<+> PMID:879556
- Col1a2: Col1a2<tm1b(EUCOMM)Wtsi>/Col1a2<tm1b(EUCOMM)Wtsi>
- Vsig10: Vsig10<em1(IMPC)Wtsi>/Vsig10<em1(IMPC)Wtsi>
- Ggps1: Ggps1<tm1b(EUCOMM)Wtsi>/Ggps1<+>
- Usp32 (ubiquitin specific peptidase 32): Usp32<em1(IMPC)Mhzh>/Usp32<+>
- Cgref1: Cgref1<em1(IMPC)J>/Cgref1<em1(IMPC)J>
- Rpe65: Rpe65<tm1a(EUCOMM)Hmgu>/Rpe65<tm1a(EUCOMM)Hmgu>
- Mefv: Mefv<tm3.1(MEFV)Chae>/Mefv<tm3.1(MEFV)Chae> PMID:21600797; Mefv<tm4.1(MEFV)Chae>/Mefv<tm4.1(MEFV)Chae> PMID:21600797; Mefv<tm5.1(MEFV)Chae>/Mefv<tm5.1(MEFV)Chae> PMID:21600797
- Bub1: Bub1<tm1.1Tvd>/Bub1<tm1.1Tvd> PMID:19117986
- Stat1 (signal transducer and activator of transcription 1): Stat1<tm2b(EUCOMM)Wtsi>/Stat1<tm2b(EUCOMM)Wtsi>
- Ins2: Ins2<Akita>/Ins2<+> PMID:15914643
- Cd28: Cd28<tm1a(EUCOMM)Hmgu>/Cd28<tm1a(EUCOMM)Hmgu>
- Nod2: Nod2<tm1Flv>/Nod2<tm1Flv> PMID:19139201
- Tmprss15 (transmembrane protease, serine 15): Tmprss15<tm1a(KOMP)Wtsi>/Tmprss15<tm1a(KOMP)Wtsi>
- Arhgap26: Arhgap26<tm1b(EUCOMM)Hmgu>/Arhgap26<tm1b(EUCOMM)Hmgu>
- Kctd1: Kctd1<em1(IMPC)J>/Kctd1<em1(IMPC)J>
- Selp: Selp<tm1Bay>/Selp<tm1Bay> PMID:9329976; Selp<tm1Bay>/Selp<tm1Bay> PMID:8551244
- Ptgs2: Ptgs2<tm1Unc>/Ptgs2<tm1Unc> PMID:10683376
- Foxj3: Foxj3<tm1b(EUCOMM)Wtsi>/Foxj3<+>
- Timd4: Timd4<tm1Wouy>/Timd4<tm1Wouy> PMID:20421466
- Gfus: Gfus<tm1Jbl>/Gfus<tm1Jbl> PMID:12186857
- Adipoq: Adipoq<tm1Chan>/Adipoq<tm1Chan> PMID:17549259; Adipoq<tm1Chan>/Adipoq<+> PMID:17549259
- Wbp2: Wbp2<tm2a(EUCOMM)Wtsi>/Wbp2<tm2a(EUCOMM)Wtsi>
- Tcim: Tcim<tm1Icle>/Tcim<tm1Icle> PMID:24937306
- Bbc3: Bbc3<tm1Ast>/Bbc3<tm1Ast> PMID:18287039
- Ap4m1: Ap4m1<tm1b(EUCOMM)Wtsi>/Ap4m1<tm1b(EUCOMM)Wtsi>
- Sun1: Sun1<tm1b(EUCOMM)Wtsi>/Sun1<tm1b(EUCOMM)Wtsi>
- Mapkapk2: Mapkapk2<tm1b(EUCOMM)Hmgu>/Mapkapk2<tm1b(EUCOMM)Hmgu>
- Arhgap21: Arhgap21<Gt(RRR629)Byg>/Arhgap21<+> PMID:29212046
- Smad3: Smad3<tm1Cxd>/Smad3<tm1Cxd> PMID:10064594
- Alg1: Alg1<tm1b(KOMP)Wtsi>/Alg1<+>
- Ric8b: Ric8b<tm1b(EUCOMM)Hmgu>/Ric8b<+>
- Nckap1l: Nckap1l<m1Iri>/Nckap1l<m1Iri> PMID:19015308
- Trip13: Trip13<tm1.1(KOMP)Vlcg>/Trip13<tm1.1(KOMP)Vlcg>
- Plac8: Plac8<tm1Bhk>/Plac8<tm1Bhk> PMID:17404296
- Bcr: Bcr<tm1Hkp>/Bcr<tm1Hkp> PMID:7889565
- Swt1: Swt1<em1(IMPC)J>/Swt1<em1(IMPC)J>
- Cyba: Cyba<tm1a(EUCOMM)Wtsi>/Cyba<tm1a(EUCOMM)Wtsi>
- Mtss1: Mtss1<Gt(CSC156)Byg>/Mtss1<Gt(CSC156)Byg> PMID:22081072
- Epas1: Epas1<tm1.1Fsl>/Epas1<tm1.1Fsl> PMID:23640890; Epas1<tm1.1Fsl>/Epas1<+> PMID:23640890
- Tusc2: Tusc2<tm1Avi>/Tusc2<tm1Avi> PMID:17318811
- Atp5mk: Atp5mk<tm1b(EUCOMM)Wtsi>/Atp5mk<tm1b(EUCOMM)Wtsi>
- Epg5: Epg5<em1(IMPC)H>/Epg5<em1(IMPC)H>
- Ccdc40: Ccdc40<em1(IMPC)J>/Ccdc40<em1(IMPC)J>
- Secisbp2: Secisbp2<tm1c(EUCOMM)Wtsi>/Secisbp2<tm1c(EUCOMM)Wtsi>
- Clpp: Clpp<tm1a(EUCOMM)Wtsi>/Clpp<tm1a(EUCOMM)Wtsi>
- Ascl4 (achaete-scute family bHLH transcription factor 4): Ascl4<em1(IMPC)J>/Ascl4<em1(IMPC)J>
- Npm1: Npm1<tm1Hft>/Npm1<+> PMID:23226219
- Iqgap1: Iqgap1<tm1b(EUCOMM)Wtsi>/Iqgap1<tm1b(EUCOMM)Wtsi>
- Apbb1ip: Apbb1ip<em1(IMPC)Ccpcz>/Apbb1ip<em1(IMPC)Ccpcz>
- Nup62cl: Nup62cl<em1(IMPC)J>/Y
- Mcidas (multiciliate differentiation and DNA synthesis associated cell cycle protein): Mcidas<em2(IMPC)Tcp>/Mcidas<em2(IMPC)Tcp>
- Rnf149: Rnf149<em1Staa>/Rnf149<em1Staa> PMID:37031316
- Fermt3: Fermt3<tm1.1Efp>/Fermt3<tm1.1Efp> PMID:24969775
- Bex2: Bex2<tm1b(EUCOMM)Hmgu>/Bex2<tm1b(EUCOMM)Hmgu>
- Trp53: Trp53<tm3.1Glo>/Trp53<+> PMID:23656786; Trp53<tm1Sia>/Trp53<tm1Sia> PMID:25671302
- Tifab: Tifab<em1(IMPC)J>/Tifab<em1(IMPC)J>
- Gmps: Gmps<em1(IMPC)Tcp>/Gmps<+>
- Hsfy2: Hsfy2<em1(IMPC)J>/Hsfy2<em1(IMPC)J>
- Mxd4: Mxd4<em1(IMPC)J>/Mxd4<em1(IMPC)J>
- Dbn1 (drebrin 1): Dbn1<tm1a(KOMP)Wtsi>/Dbn1<+>
- Cnppd1 (cyclin Pas1/PHO80 domain containing 1): Cnppd1<tm1.1(KOMP)Vlcg>/Cnppd1<tm1.1(KOMP)Vlcg>
- Hprt1: Hprt1<tm1(CUX1)Anep>/Hprt1<+> PMID:17018605
- Msh5: Msh5<tm1b(EUCOMM)Wtsi>/Msh5<tm1b(EUCOMM)Wtsi>
- Jak3: Jak3<tm1Ljb>/Jak3<tm1Ljb> PMID:10419884; Jak3<tm1Ljb>/Jak3<+> PMID:10419884
- Ccr6: Ccr6<tm1Gma>/Ccr6<tm1Gma> PMID:11254677
- Ptpn18: Ptpn18<em1(IMPC)J>/Ptpn18<em1(IMPC)J>
- Cog6: Cog6<tm1a(EUCOMM)Wtsi>/Cog6<tm1a(EUCOMM)Wtsi>
- Cfap20dc: Cfap20dc<em1(IMPC)J>/Cfap20dc<em1(IMPC)J>
- Nfkb1: Nfkb1<tm1a(KOMP)Wtsi>/Nfkb1<tm1a(KOMP)Wtsi>; Nfkb1<tm1a(KOMP)Wtsi>/Nfkb1<tm1a(KOMP)Wtsi> PMID:24652767
- Mtus1: Mtus1<Gt(RRA048)Byg>/Mtus1<Gt(RRA048)Byg> PMID:22200760
- Zc3h12a: Zc3h12a<tm1Aki>/Zc3h12a<tm1Aki> PMID:19322177
- Tmem100: Tmem100<tm1e.1(KOMP)Wtsi>/Tmem100<+>
- Cdh5: Cdh5<tm3(Cdh5/Ctnna1)Dvst>/Cdh5<tm3(Cdh5/Ctnna1)Dvst> PMID:21857650
- Pik3cd: Pik3cd<Gt(OST451938)Lex>/Pik3cd<Gt(OST451938)Lex>
- Gtsf1l: Gtsf1l<em1(IMPC)J>/Gtsf1l<em1(IMPC)J>
- Ptpn6: Ptpn6<me>/Ptpn6<me> PMID:1184950
- Rac2: Rac2<tm1Mddw>/Rac2<tm1Mddw> PMID:10072071
- Itch: Itch<tm1b(EUCOMM)Hmgu>/Itch<tm1b(EUCOMM)Hmgu>
- Cldn12 (claudin 12): Cldn12<tm1.1(KOMP)Vlcg>/Cldn12<tm1.1(KOMP)Vlcg> PMID:31511021
- Ube2b (ubiquitin-conjugating enzyme E2B): Ube2b<tm1b(EUCOMM)Wtsi>/Ube2b<+>
- Hlb95: Hlb95/?
- Slc35c1 (solute carrier family 35, member C1): Slc35c1<tm1Cknr>/Slc35c1<tm1Cknr> PMID:17276979
- Uqcrb: Uqcrb<tm1b(EUCOMM)Wtsi>/Uqcrb<+>
- Ttc28: Ttc28<tm1b(EUCOMM)Hmgu>/Ttc28<tm1b(EUCOMM)Hmgu>
- Tnf: Lta/Tnf<tm1Jods>/Lta/Tnf<tm1Jods> PMID:9368616; Tnf<tm1.2Sned>/Tnf<tm1.2Sned> PMID:15832287; Tnf<tm1Gkl>/Tnf<tm1Gkl> PMID:15832287; 4 more
- Tex261: Tex261<tm1b(EUCOMM)Wtsi>/Tex261<tm1b(EUCOMM)Wtsi>
- Znhit2: Znhit2<em1(IMPC)J>/Znhit2<+>
- Tst: Tst<tm1(KOMP)Vlcg>/Tst<tm1(KOMP)Vlcg>
- Tlx1: Tlx1<tm1Sjk>/Tlx1<tm1Sjk> PMID:7908720
- Zmynd12: Zmynd12<em1(IMPC)J>/Zmynd12<em1(IMPC)J>
- Eid2b: Eid2b<em1(IMPC)J>/Eid2b<+>
- Col4a5: Col4a5<tm1b(EUCOMM)Wtsi>/Y
- Lamp1: Lamp1<em1(IMPC)Mbp>/Lamp1<em1(IMPC)Mbp>
- Bnc1 (basonuclin zinc finger protein 1): Bnc1<em1(IMPC)H>/Bnc1<em1(IMPC)H>
- Vhl: Vhl<tm1Mcs>/Vhl<tm1Mcs> PMID:17992257
- Flt3: Flt3<tm1Dgg>/Flt3<tm1Dgg> PMID:17936561; Flt3<tm1Dgg>/Flt3<+> PMID:17936561; Flt3<tm2.1Dosm>/Flt3<+> PMID:24255108
- Ryk: Ryk<em1(IMPC)Mbp>/Ryk<+>
- Dytn: Dytn<em1(IMPC)J>/Dytn<em1(IMPC)J>
- Kash5: Kash5<em1(IMPC)J>/Kash5<em1(IMPC)J>
- Zfp513: Zfp513<em1(IMPC)J>/Zfp513<em1(IMPC)J>
- Smc6: Smc6<tm1.1Arln>/Smc6<tm1.1Arln> PMID:23518413
- Raf1: Raf1<tm1.1Bgn>/Raf1<+> PMID:21339642
- Elmo1 (engulfment and cell motility 1): Elmo1<tm1a(EUCOMM)Wtsi>/Elmo1<tm1a(EUCOMM)Wtsi>
- Fam110b: Fam110b<tm1a(EUCOMM)Wtsi>/Fam110b<+>
- Ctnnb1: Ctnnb1<tm1(Nfkbia)Rsu>/Ctnnb1<+> PMID:11585809
- Tom1l2: Tom1l2<Gt(XG909)Byg>/Tom1l2<Gt(XG909)Byg> PMID:18343975
- Fam163a: Fam163a<tm2b(KOMP)Wtsi>/Fam163a<tm2b(KOMP)Wtsi>
- Ltbp1: Ltbp1<tm1a(EUCOMM)Wtsi>/Ltbp1<+>
- Aicda: Aicda<tm1b(EUCOMM)Hmgu>/Aicda<tm1b(EUCOMM)Hmgu>
- Was: Was<tm1Sbs>/Was<tm1Sbs> PMID:19805221; Was<tm1Itl>/Was<tm1Itl> PMID:19805221; Was<tm1Itl>/Y PMID:19805221; 3 more
- Ppp1r18: Ppp1r18<em1Mgin>/Ppp1r18<em1Mgin> PMID:35766979; Ppp1r18<em3Mgin>/Ppp1r18<em3Mgin> PMID:35766979
- Chordc1: Chordc1<tm1Mbra>/Chordc1<+> PMID:25678499
- Uhrf2: Uhrf2<tm1b(EUCOMM)Wtsi>/Uhrf2<tm1b(EUCOMM)Wtsi>
- Cxcr2: Cxcr2<tm1(IL8RB)Dktr>/Cxcr2<tm1(IL8RB)Dktr> PMID:16094689; Cxcr2<tm1a(EUCOMM)Wtsi>/Cxcr2<tm1a(EUCOMM)Wtsi>
- Dnajc2: Dnajc2<em1(IMPC)J>/Dnajc2<+>
- Zfp469: Zfp469<em1(IMPC)Mbp>/Zfp469<em1(IMPC)Mbp>
- Trim46: Trim46<em1(IMPC)J>/Trim46<em1(IMPC)J>
- Tnfrsf1a: Tnfrsf1a<tm2b(EUCOMM)Wtsi>/Tnfrsf1a<tm2b(EUCOMM)Wtsi>
- anem: anem/anem PMID:16972005
- Lss: Lss<tm1b(KOMP)Wtsi>/Lss<+>
- Jak2: Jak2<tm1.2Ble>/Jak2<+> PMID:20541703; Jak2<tm1.1Jlvl>/Jak2<tm1.1Jlvl> PMID:20472827; Jak2<tm2.2Jlvl>/Jak2<+> PMID:23863895
- Sos1: Sos1<tm1.2Rak>/Sos1<+> PMID:21041952
- Arpc4: Arpc4<tm1a(EUCOMM)Wtsi>/Arpc4<+>
- Lgals2: Lgals2<tm1.1Cfg>/Lgals2<tm1.1Cfg> PMID:23118208
- Ifng: Ifng<tm1Ts>/Ifng<tm1Ts> PMID:9531602
- Foxp3 (forkhead box P3): Foxp3<sf>/Y PMID:2053595; Foxp3<sf>/Y PMID:2320565; Foxp3<tm1Tch>/Y PMID:16275384
- Itgam: Itgam<tm1Bll>/Itgam<tm1Bll> PMID:14634125
- Flna: Flna<tm1.2Caw>/Flna<+> PMID:17172441
- Pdxp: Pdxp<em1(IMPC)J>/Pdxp<em1(IMPC)J>
- Mpped2: Mpped2<em1(IMPC)J>/Mpped2<em1(IMPC)J>
- Cystm1: Cystm1<tm1b(EUCOMM)Hmgu>/Cystm1<tm1b(EUCOMM)Hmgu>
- Cd300c: Cd300c<em1(IMPC)Wtsi>/Cd300c<em1(IMPC)Wtsi>
- Saysd1: Saysd1<em1(IMPC)J>/Saysd1<em1(IMPC)J>
- Col4a4 (collagen, type IV, alpha 4): Col4a4<m1H>/Col4a4<m1H> PMID:31892712
- Mdm4: Mdm4<tm1.1Wahl>/Mdm4<tm1.1Wahl> PMID:19573810
- Plekhm2 (pleckstrin homology and RUN domain containing M2): Plekhm2<tm1a(EUCOMM)Wtsi>/Plekhm2<tm1a(EUCOMM)Wtsi>; Plekhm2<tm1a(EUCOMM)Wtsi>/Plekhm2<tm1a(EUCOMM)Wtsi> PMID:26268777
- Ywhaz: Ywhaz<tm1b(EUCOMM)Hmgu>/Ywhaz<+>
- Ppp2r2b: Ppp2r2b<tm1b(KOMP)Wtsi>/Ppp2r2b<tm1b(KOMP)Wtsi>
- Mamld1: Mamld1<tm1.1(NCOM)Mfgc>/Y
- Apoc4: Apoc4<tm1.1(KOMP)Mbp>/Apoc4<tm1.1(KOMP)Mbp>
- Nkx2-3: Nkx2-3<tm1Rph>/Nkx2-3<tm1Rph> PMID:10926756
- Vcam1: Vcam1<tm1Dmil>/Vcam1<tm1Dmil> PMID:11375415
- Nlrp6: Nlrp6<tm1Flv>/Nlrp6<tm1Flv> PMID:21565393
- Fam3d: Fam3d<em1Wko>/Fam3d<em1Wko> PMID:33219235
- Slc38a2: Slc38a2<tm1a(KOMP)Wtsi>/Slc38a2<+>
- Irf8: Irf8<tm1Hor>/Irf8<tm1Hor> PMID:8861914
- Prdm16: Prdm16<Gt(OST67423)Lex>/Prdm16<+>
- Snx13: Snx13<tm1b(EUCOMM)Hmgu>/Snx13<+>
- Muc2: Muc2<wnn>/Muc2<wnn> PMID:18318598; Muc2<eey>/Muc2<eey> PMID:18318598
- Suz12: Suz12<Plt8>/Suz12<+> PMID:18416604
- C9orf72: C9orf72<tm1Eggn>/C9orf72<tm1Eggn> PMID:27412785; C9orf72<tm1.1Eggn>/C9orf72<tm1.1Eggn> PMID:27412785
- Wdr45: Wdr45<em1Wrst>/Y PMID:34043061
- Fndc3a: Fndc3a<em1(IMPC)Tcp>/Fndc3a<em1(IMPC)Tcp>
- Cd96: Cd96<em1(IMPC)Wtsi>/Cd96<em1(IMPC)Wtsi>
- Slc13a5: Slc13a5<tm1b(EUCOMM)Hmgu>/Slc13a5<tm1b(EUCOMM)Hmgu>
- Ly6a: Ly6a<tm2(RUNX1)Grau>/Ly6a<+> PMID:15477599
- 2310022B05Rik: 2310022B05Rik<tm1a(EUCOMM)Hmgu>/2310022B05Rik<tm1a(EUCOMM)Hmgu>
- Ntaq1: Ntaq1<tm1.1(KOMP)Vlcg>/Ntaq1<tm1.1(KOMP)Vlcg>
- Sspn (sarcospan): Sspn<tm1b(EUCOMM)Hmgu>/Sspn<tm1b(EUCOMM)Hmgu>
- Mrps22: Mrps22<tm1.1(KOMP)Vlcg>/Mrps22<+>
- Adcy1: Adcy1<tm1b(EUCOMM)Wtsi>/Adcy1<tm1b(EUCOMM)Wtsi>
- Ly86: Ly86<tm1a(KOMP)Wtsi>/Ly86<tm1a(KOMP)Wtsi>; Ly86<tm1a(KOMP)Wtsi>/Ly86<+>
- Il36rn: Il36rn<tm1Kopf>/Il36rn<tm1Kopf> PMID:23064362
- Nbeal2: Nbeal2<tm1a(EUCOMM)Wtsi>/Nbeal2<tm1a(EUCOMM)Wtsi>
- Ptprd: Ptprd<tm2a(KOMP)Wtsi>/Ptprd<tm2a(KOMP)Wtsi>
- Bbs5: Bbs5<tm1b(EUCOMM)Wtsi>/Bbs5<tm1b(EUCOMM)Wtsi>
- Lcn2: Lcn2<tm1Mrgr>/Lcn2<tm1Mrgr> PMID:21507940
- Rgsc15: Rgsc15/Rgsc15<+>
- Ralb: Ralb<tm1a(EUCOMM)Wtsi>/Ralb<tm1a(EUCOMM)Wtsi>
- Pld4: Pld4<em1(IMPC)Mbp>/Pld4<em1(IMPC)Mbp>
- Clock: Clock<em1(IMPC)Ccpcz>/Clock<em1(IMPC)Ccpcz>
- Notum: Notum<Gt(OST172035)Lex>/Notum<Gt(OST172035)Lex> PMID:30622831
- Itgb2: Itgb2<tm1Bay>/Itgb2<tm1Bay> PMID:8101543; Itgb2<tm1Bay>/Itgb2<tm1Bay> PMID:8700894; Itgb2<tm2Bay>/Itgb2<tm2Bay> PMID:9653089; 1 more
- Fzd9: Fzd9<tm1Uta>/Fzd9<tm1Uta> PMID:15572594
- Utp4: Utp4<em1(IMPC)J>/Utp4<+>
- Samd9l: Samd9l<tm1Homy>/Samd9l<tm1Homy> PMID:24029230; Samd9l<tm1Homy>/Samd9l<+> PMID:24029230
- Fzd1: Fzd1<em1(IMPC)Mbp>/Fzd1<em1(IMPC)Mbp>
- Nfkbia: Nfkbia<tm1Bal>/Nfkbia<tm1Bal> PMID:7590249
- Fgg: Fgg<tm1Lord>/Fgg<tm1Lord> PMID:15304068
- Mgat4b: Mgat4b<tm1.1Jxm>/Mgat4b<tm1.1Jxm> PMID:20015870
- Sh2b3: Sh2b3<tm1Paw>/Sh2b3<tm1Paw> PMID:20458146
- Dcc: Dcc<Tg(H2-Kb-Jak2*V617F)1Shmd>/Dcc<+> PMID:18033315
- Ncoa3: Ncoa3<tm1Jxu>/Ncoa3<tm1Jxu> PMID:16675958
- Ank1: Ank1<nb>/Ank1<nb>; Ank1<ity16>/Ank1<ity16> PMID:23390527
- Esr2: Esr2<tm1Unc>/Esr2<tm1Unc> PMID:12740446
- Ssh2 (slingshot protein phosphatase 2): Ssh2<em1(IMPC)J>/Ssh2<em1(IMPC)J>
- Fbp2: Fbp2<tm2b(EUCOMM)Hmgu>/Fbp2<+>
- Pou2af3: Pou2af3<tm1b(NCOM)Mfgc>/Pou2af3<tm1b(NCOM)Mfgc>
- Stim1: Stim1<em1(IMPC)Mbp>/Stim1<+>
- Sbno1: Sbno1<tm1b(EUCOMM)Hmgu>/Sbno1<+>
- Usp21: Usp21<tm1a(EUCOMM)Wtsi>/Usp21<tm1a(EUCOMM)Wtsi>
- Thbs1: Thbs1<tm1Hyn>/Thbs1<tm1Hyn> PMID:9486968
- Slc29a3: Slc29a3<em1(IMPC)Wtsi>/Slc29a3<em1(IMPC)Wtsi>
- Atg4b: Atg4b<tm1b(EUCOMM)Hmgu>/Atg4b<tm1b(EUCOMM)Hmgu>
- Ky: Ky<em1(IMPC)J>/Ky<+>
- Csnk1g1: Csnk1g1<em1(IMPC)J>/Csnk1g1<em1(IMPC)J>
- Gt(ROSA)26Sor: Gt(ROSA)26Sor<tm2(H1/tetO-RNAi:Kdm1a)Arte>/Gt(ROSA)26Sor<+> PMID:22699452
- Ociad1: Ociad1<em1(IMPC)J>/Ociad1<em1(IMPC)J>
- Ube3c: Ube3c<tm1b(EUCOMM)Hmgu>/Ube3c<tm1b(EUCOMM)Hmgu>
- Gmds: Gmds<tm1a(KOMP)Wtsi>/Gmds<tm1a(KOMP)Wtsi>
- Ubr7: Ubr7<em1(IMPC)Tcp>/Ubr7<em1(IMPC)Tcp>
- Arpc1b: Arpc1b<tm1a(EUCOMM)Wtsi>/Arpc1b<tm1a(EUCOMM)Wtsi>
- Gnb2: Gnb2<em1(IMPC)J>/Gnb2<em1(IMPC)J>
- Zfp36 (zinc finger protein 36): Zfp36<tm1Pjb>/Zfp36<tm1Pjb> PMID:8630730; Zfp36<tm1(KOMP)Vlcg>/Zfp36<+>
- Ccdc127: Ccdc127<tm1b(EUCOMM)Wtsi>/Ccdc127<tm1b(EUCOMM)Wtsi>
- Lhx5: Lhx5<em1(IMPC)Ccpcz>/Lhx5<+>
- Alg13: Alg13<tm1a(KOMP)Wtsi>/Alg13<tm1a(KOMP)Wtsi>
- Inpp5d: Inpp5d<tm1Dmt>/Inpp5d<tm1Dmt> PMID:10197978
- Klf3: Klf3<Gt(XS0187)Wtsi>/Klf3<Gt(XS0187)Wtsi> PMID:23874215; Klf3<Gt(CH0516)Wtsi>/Klf3<Gt(CH0516)Wtsi> PMID:23874215
- Tstd1: Tstd1<em1(IMPC)J>/Tstd1<em1(IMPC)J>
- Card11: Card11<em1(IMPC)Ccpcz>/Card11<em1(IMPC)Ccpcz>
- oed: oed/oed PMID:173621
- Mecom: Mecom<tm1Aspe>/Mecom<tm1Aspe> PMID:21666053
- Zswim1: Zswim1<tm1b(KOMP)Mbp>/Zswim1<tm1b(KOMP)Mbp>
- Ttc7 (tetratricopeptide repeat domain 7): Ttc7<hea>/Ttc7<hea> PMID:6678340
- Tbkbp1: Tbkbp1<tm1b(EUCOMM)Wtsi>/Tbkbp1<tm1b(EUCOMM)Wtsi>
- Scml4: Scml4<em1(IMPC)J>/Scml4<em1(IMPC)J>
- Tmco1: Tmco1<em1(IMPC)J>/Tmco1<+>
- Cxcl13: Cxcl13<em2(IMPC)H>/Cxcl13<em2(IMPC)H>
- Ampd3: Ampd3<tm2a(KOMP)Wtsi>/Ampd3<tm2a(KOMP)Wtsi>
- Nherf1: Nherf1<em1(IMPC)H>/Nherf1<em1(IMPC)H>
- Ccnt1: Ccnt1<em1(IMPC)J>/Ccnt1<em1(IMPC)J>; Ccnt1<em1(IMPC)J>/Ccnt1<+>
- Abcb4: Abcb4<em1(IMPC)H>/Abcb4<em1(IMPC)H>
- Alox15 (arachidonate 15-lipoxygenase): Alox15<tm1Fun>/Alox15<tm1Fun> PMID:17043146
- Spta1: Spta1<sph-2Bc>/Spta1<sph-2Bc> PMID:6841965; Spta1<sph-ha>/Spta1<sph-ha> PMID:8355480
- B4galt1: B4galt1<tm1Yiw>/B4galt1<tm1Yiw> PMID:12714507
- Gsn (gelsolin): Gsn<tm1Djk>/Gsn<tm1Djk> PMID:7720072
- Zfand2b (zinc finger, AN1 type domain 2B): Zfand2b<tm1Otin>/Zfand2b<tm1Otin> PMID:26692333
- Ddx23: Ddx23<em1(IMPC)Wtsi>/Ddx23<+>
- Cyp7a1 (cytochrome P450, family 7, subfamily a, polypeptide 1): Cyp7a1<tm1b(EUCOMM)Wtsi>/Cyp7a1<tm1b(EUCOMM)Wtsi>
- Ankrd52: Ankrd52<em1(IMPC)J>/Ankrd52<+>
- Pik3cg: Pik3cg<tm2Ehi>/Pik3cg<tm2Ehi> PMID:17720808
- Cyb5d1: Cyb5d1<tm1.1(KOMP)Vlcg>/Cyb5d1<tm1.1(KOMP)Vlcg>
- Asah1: Asah1<tm1Medin>/Asah1<tm1Medin> PMID:23681708
